connective tissue disorder
Homo sapiens, GenCC gene-disease validity submissions

Identifier: MONDO:0003900

Genes (8):
- MYADML2 (myeloid associated differentiation marker like 2): limited (autosomal recessive, PanelApp Australia) PMID:32778762
- ABL1 (ABL proto-oncogene 1, non-receptor tyrosine kinase): moderate (autosomal dominant, Genomics England PanelApp)
- P4HA1 (prolyl 4-hydroxylase subunit alpha 1): limited (autosomal recessive, PanelApp Australia) PMID:28419360
- PIEZO2 (piezo type mechanosensitive ion channel component 2): moderate (autosomal recessive, Genomics England PanelApp)
- NOTCH1 (notch receptor 1): moderate (autosomal dominant, Genomics England PanelApp)
- DCC (DCC netrin 1 receptor): moderate (autosomal recessive, Genomics England PanelApp)
- ACTA2 (actin alpha 2, smooth muscle): moderate (autosomal dominant, Genomics England PanelApp)
- MYLK (myosin light chain kinase): moderate (autosomal dominant, Genomics England PanelApp)
